Disease: hennekam lymphangiectasia-lymphedema syndrome 3
Species: Homo sapiens
Database: GenCC gene-disease validity submissions
Identifier: MONDO:0032564

Genes (1):
- ADAMTS3 (ADAM metallopeptidase with thrombospondin type 1 motif 3): moderate (autosomal recessive, Ambry Genetics); strong (autosomal recessive, Labcorp Genetics (formerly Invitae)) PMID:26446156 PMID:28985353; strong (autosomal recessive, PanelApp Australia) PMID:28985353 PMID:30450763
